Disease: Inappropriate laughter
Species: Homo sapiens
Database: DisGeNET, all sources
UMLS: C0424304
Class: Finding

Score 0.1 to 0.3 (7):
ADSL MAPT MECP2 PSEN1 PTCH1 SLC9A6 GATAD2B
